Gene set: Dengue Fever
Species: Homo sapiens
Database: Enrichr library DisGeNET
Set type: genes associated with a disease
Resource: https://www.disgenet.org

Genes (176):
ABO ADAMTS13 ADAR ANXA5 ATN1 BCL2 BST2 C20orf181 CASP1 CCL2 CCL3 CCL5 CCR5 CD209 CDC42 CEBPB CFH CLEC5A CSF2 CTLA4 CTNNBL1 CXCL10 CXCL8 CXCL9 CYMD
DAXX DCTN4 DDX46 DEFB1 DHX16 DHX9 EIF2AK3 ELAVL1 ERVK-20 ERVK-32 ERVK-6 ERVW-1 F3 FASN FBXW7 FCGR2B FCGR2C FLNB GAS6 GBF1 GLS GPT GTF2H1 GZMB HCL2
HLA-A HLA-B HLA-DRB1 HMOX1 HPSE HPSE2 HSPA14 HSPA5 HSPD1 ICAM3 IFI6 IFIH1 IFNA1 IFNA13 IFNAR1 IFNAR2 IFNG IL10 IL11 IL17A IL17D IL17F IL18 IL1B IL1RN
IL22 IL2RA IL33R IL3RA IL6 ILF2 ILF3 ITGAX IVNS1ABP KHDRBS1 KIR2DS5 KPNA2 KPNB1 KRAS LAMC2 LAMP3 LGALS9 LILRB1 LSAMP LTA LTB4R MAP2K1 MBL2 MBTPS1 MICB
MIF MIF-AS1 MIR21 MIR375 MIRLET7C MMP2 MPZ MT-CO2 NCF1 NEAT1 NLRP3 NPC1 NR0B1 NUCLEOLIN NUP62 NXF1 OAS1 OAS2 OAS3 OLFM4 PF4 PLAAT4 PLAT PLCE1 PMP22
POLA1 PR@ PRH1 PRH2 PTGS2 PTPN11 RAB18 RAF1 RBM45 RHD RIGI RNASEL ROBO3 RSS SEC14L2 SEC14L3 SELE SENP8 SERPINH1 SLC17A5 SMOC1 SPHK1 SQSTM1 SSB STAT1
STING1 SYK SYNGR1 TAFAZZIN TAP1 TAP2 TCF7L2 THBD THPO TIRAP TLR3 TLR4 TLR8 TNF TNFRSF10B TNFSF10 TNFSF13B TP53 TPM4 TRIM25 USO1 VCAM1 VEGFA VIM XAF1
XBP1
